Organism: Homo sapiens
Source: Harmonizome dataset GO Cellular Component Annotations 2025
Set type: cellular component
Association: gene-cellular component associations from curated gene annotations
Measurement: association by literature curation

Genes (85):
- ANG (angiogenin)
- ATXN2 (ataxin 2)
- ATXN2L (ataxin 2 like)
- BPI (bactericidal permeability increasing protein)
- C9orf72 (C9orf72-SMCR8 complex subunit)
- CAPRIN1 (cell cycle associated protein 1)
- CELF1 (CUGBP Elav-like family member 1)
- CIRBP (cold inducible RNA binding protein)
- CTSG (cathepsin G)
- DAZAP2 (DAZ associated protein 2)
- DDX1 (DEAD-box helicase 1)
- DDX19A (DEAD-box helicase 19A)
- DDX19B (DEAD-box helicase 19B)
- DDX25 (DEAD-box helicase 25)
- DDX3X (DEAD-box helicase 3 X-linked)
- DDX6 (DEAD-box helicase 6)
- DHX36 (DEAH-box helicase 36)
- DYRK3 (dual specificity tyrosine phosphorylation regulated kinase 3)
- EIF2S1 (eukaryotic translation initiation factor 2 subunit alpha)
- EIF3B (eukaryotic translation initiation factor 3 subunit B)
- EIF4E (eukaryotic translation initiation factor 4E)
- EIF4G1 (eukaryotic translation initiation factor 4 gamma 1)
- ELAVL1 (ELAV like RNA binding protein 1)
- ENDOV (endonuclease V)
- FMR1 (fragile X messenger ribonucleoprotein 1)
- FXR1 (FMR1 autosomal homolog 1)
- FXR2 (FMR1 autosomal homolog 2)
- G3BP1 (G3BP stress granule assembly factor 1)
- G3BP2 (G3BP stress granule assembly factor 2)
- GIGYF2 (GRB10 interacting GYF protein 2)
- GRB7 (growth factor receptor bound protein 7)
- HABP4 (hyaluronan binding protein 4)
- HIPK2 (homeodomain interacting protein kinase 2)
- HNRNPK (heterogeneous nuclear ribonucleoprotein K)
- IGF2BP1 (insulin like growth factor 2 mRNA binding protein 1)
- IGF2BP2 (insulin like growth factor 2 mRNA binding protein 2)
- IGF2BP3 (insulin like growth factor 2 mRNA binding protein 3)
- KPNB1 (karyopherin subunit beta 1)
- LARP1 (La ribonucleoprotein 1, translational regulator)
- LARP1B (La ribonucleoprotein 1B)
- LARP4 (La ribonucleoprotein 4)
- LARP4B (La ribonucleoprotein 4B)
- LIN28A (lin-28 RNA binding posttranscriptional regulator A)
- LSM14A (LSM14A mRNA processing body assembly factor)
- MBNL1 (muscleblind like splicing regulator 1)
- MCRIP1 (MAPK regulated corepressor interacting protein 1)
- MCRIP2 (MAPK regulated corepressor interacting protein 2)
- NANOS3 (nanos C2HC-type zinc finger 3)
- NUFIP2 (nuclear FMR1 interacting protein 2)
- OGFOD1 (2-oxoglutarate and iron dependent oxygenase domain containing 1)
- PABPC1 (poly(A) binding protein cytoplasmic 1)
- PABPC1L (poly(A) binding protein cytoplasmic 1 like)
- PABPC1L2A (poly(A) binding protein cytoplasmic 1 like 2A)
- PABPC3 (poly(A) binding protein cytoplasmic 3)
- PABPC4 (poly(A) binding protein cytoplasmic 4)
- PABPC4L (poly(A) binding protein cytoplasmic 4 like)
- PABPC5 (poly(A) binding protein cytoplasmic 5)
- PRKAA2 (protein kinase AMP-activated catalytic subunit alpha 2)
- PUM1 (pumilio RNA binding family member 1)
- PUM2 (pumilio RNA binding family member 2)
- QKI (QKI, KH domain containing RNA binding)
- RBFOX1 (RNA binding fox-1 homolog 1)
- RBM4 (RNA binding motif protein 4)
- RBPMS (RNA binding protein, mRNA processing factor)
- RBPMS2 (RNA binding protein, mRNA processing factor 2)
- RC3H1 (ring finger and CCCH-type domains 1)
- RC3H2 (ring finger and CCCH-type domains 2)
- RNF135 (ring finger protein 135)
- ROCK1 (Rho associated coiled-coil containing protein kinase 1)
- RPTOR (regulatory associated protein of MTOR complex 1)
- SSB (small RNA binding exonuclease protection factor La)
- STAU1 (staufen double-stranded RNA binding protein 1)
- STAU2 (staufen double-stranded RNA binding protein 2)
- TIA1 (TIA1 cytotoxic granule associated RNA binding protein)
- TIAL1 (TIA1 cytotoxic granule associated RNA binding protein like 1)
- TRIM21 (tripartite motif containing 21)
- TRIM25 (tripartite motif containing 25)
- VCP (valosin containing protein)
- YBX1 (Y-box binding protein 1)
- YTHDF1 (YTH N6-methyladenosine RNA binding protein F1)
- YTHDF2 (YTH N6-methyladenosine RNA binding protein F2)
- YTHDF3 (YTH N6-methyladenosine RNA binding protein F3)
- ZFAND1 (zinc finger AN1-type containing 1)
- ZFP36 (ZFP36 zinc finger CCCH-type)
- ZNFX1 (zinc finger NFX1-type containing 1)

Gene list: cytoplasmic stress granule
A dense aggregation in the cytosol composed of proteins and RNAs that appear when the cell is under stress. (Gene Ontology, GO_0010494)
Link: http://amigo.geneontology.org/amigo/term/GO:0010494
